Tridecactide
Homo sapiens, Probes & Drugs

Targets (4):
- MC1R (melanocortin 1 receptor): cellular pActivity 9.19
- MC4R (melanocortin 4 receptor): cellular pActivity 8.8
- MC3R (melanocortin 3 receptor): cellular pActivity 9.25
- MC5R (melanocortin 5 receptor): cellular pActivity 9.15
